amyloid-beta binding
Bos taurus, Gene Ontology annotations

Binding to an amyloid-beta peptide/protein.

Identifier: GO:0001540
Synonyms: beta-amyloid binding
Parent terms: is a peptide binding
Aspect: molecular function
Evidence codes: IBA biological aspect of ancestor; IDA direct assay; IEA electronic annotation; ISS sequence or structural similarity

Genes annotated directly (9):
- ACHE (acetylcholinesterase): enables, IDA PMID:9547230
- APBB2 (amyloid beta precursor protein binding family B member 2): enables, IEA; IBA
- APOE (apolipoprotein E): enables, IEA; ISS
- CHRNA7 (cholinergic receptor, nicotinic, alpha 7): enables, ISS
- CSN1S1 (casein alpha s1): enables, IDA PMID:22155633
- ITGB2 (integrin subunit beta 2): enables, IBA
- ITM2B (integral membrane protein 2B): enables, IBA; IEA
- ITM2C (integral membrane protein 2C): enables, IBA
- TGFB2 (transforming growth factor beta 2): enables, ISS

Genes annotated directly: enables, IEA (18):
COL25A1, APBB1, CD74, PFDN5, AGER, EPHB2, ADRB2, SCARB1, LDLR, APBB3, DLGAP3, APOA1, PCSK1N, PFDN6, PFDN2, FZD5, ATP1A3, SORL1
